Organism: Homo sapiens
Source: Harmonizome dataset COSMIC Cell Line Gene Mutation Profiles
Set type: cell line
Association: gene-cell line associations by mutation of gene in cell line
Measurement: gene mutation by data aggregation

Genes (247):
ABCA8, ABCC11, ABHD3, ADAM29, ADAMTS2, ADAMTS7, ADCY3, ADGRG2, ADNP, AGAP6, AGO1, AHNAK2, AK7, ALDH3A1, ALX1, ANKFN1, ANO4, AP3D1, ARG1, ARHGAP25, ASCC3, ASIC1, ASZ1, BCO2, BLTP2,
BMPER, BNC1, BRD9, CACNA2D3, CADM3, CBLN2, CCBE1, CCDC146, CCDC47, CCDC57, CCDC91, CDC6, CFAP52, CLVS2, COQ8A, CPB2, CRELD1, CSRNP1, CTR9, CYP27A1, DACT1, DEFB118, DHX58, DIPK1A, DNAH3,
DNAH5, DOK5, DSEL, DSG2, EHBP1, ELOA3DP, ELOVL7, EML3, ENPP7, EP400, EPB41L1, EPG5, FGD2, FLG2, FLT3, FMOD, FSD2, GARIN1A, GGT2P, GJC3, GOLGA6C, GON4L, GPR180, GSDME, H1-6,
HDAC10, HEPH, HNRNPCL1, HNRNPUL1, HSD17B2, HSD17B7, ICAM5, IER5, IGSF1, IKZF4, IMP4, IQCN, IRX1, KCNG4, KCNH2, KCNK5, KIAA0319L, KIAA1671, KIF13B, KIF4B, KMT2E, KRT16, KRT38, KRT85, KRT8P11,
KRTAP4-8, LRP4, LSM10, LTBP2, MAML3, MATN4, MKI67, MKRN3, MMUT, MOCS3, MRPL45, MRPS16, MUC4, MUC6, MYBPC3, MYH11, MYH7B, MYH9, MYOC, NACA, NAMPTP1, NAV1, NBEAL1, NCKIPSD, NCOA6,
NCSTN, NEK7, NEU3, NIPBL, NLRC5, NLRP4, NME5, NRDC, NSRP1, NXF1, OAS1, OAS2, OPRK1, OR11A1, OR13C8, OR1J2, OR1L1, OR2C3, OR4B1, OR4N2, OR5D18, OR8H3, ORM1, OSGEPL1, PARD3,
PARP4, PARP6, PCDHB10, PCNX1, PDGFC, PHF24, PHLDA1, PLAC8L1, PLBD2, PLD4, PLEKHA4, PLXNA2, PNMA8A, PNMT, PORCN, POTEJ, POU2F1, PPAN, PPAN-P2RY11, PPP6R1, PRDM16, PRPF40B, PZP, QARS, QPCTL,
RAB11FIP5, RANBP9, RARRES1, RARS2, RBFOX1, RBM27, RGPD1, RGPD4, RPS4XP21, SACS, SATB2, SBF2, SETD2, SIGLEC1, SIL1, SLC4A1, SLC6A2, SLC9C1, SLFNL1, SLIT2, SMARCA5, SMTNL2, SOSTDC1, SPATA31D1, SPATA31D4,
STAB1, STARD3, STIL, STK11IP, TAS1R3, TBC1D29P, TGFB3, TGM6, THSD7B, TMEM87B, TMPRSS12, TNPO2, TP53, TPP1, TRMT9B, TTN, TUBGCP2, TULP2, TXNDC16, UBR4, UGT1A7, UPF2, USP34, USP54, VEGFC,
VTCN1, WDR45B, WNK3, WNT3, YTHDC1, ZDHHC11B, ZFAND2B, ZFP64, ZFYVE1, ZFYVE26, ZMAT1, ZNF260, ZNF326, ZNF335, ZNF420, ZNF550, ZNF649, ZNF66, ZNF766, ZNF860, ZNF862, ZSWIM8

Set: OACP4C
cell line derived from -666 (Catalogue of Somatic Mutations In Cancer)
